# negative regulation of stem cell differentiation

Organism: Rattus norvegicus
Source: Gene Ontology annotations
Aspect: biological process
Evidence codes: IEA electronic annotation; ISO sequence orthology; ISS sequence or structural similarity

Any process that stops, prevents or reduces the frequency, rate or extent of stem cell differentiation.

Genes annotated directly (5):
- Lbh (LBH regulator of WNT signaling pathway): involved in, ISO
- Hes5 (hes family bHLH transcription factor 5): involved in, ISS; ISO
- Jag1 (jagged canonical Notch ligand 1): involved in, ISO
- Hnrnpu (heterogeneous nuclear ribonucleoprotein U): involved in, ISS; ISO
- Esrrb (estrogen-related receptor beta): involved in, ISS; ISO

Genes annotated directly: acts upstream of or within, ISO (7):
Ncoa3 Mir125a Yap1 Stat3 Ccnk Cdk12 Cdk13

Genes annotated directly: involved in, IEA; ISO (6):
- Zfp36l2 (zinc finger protein 36, C3H type-like 2)
- Nelfb (negative elongation factor complex member B)
- Ythdf2 (YTH N6-methyladenosine RNA binding protein F2)
- Trim6 (tripartite motif containing 6)
- Hes1 (hes family bHLH transcription factor 1)
- Notch1 (notch receptor 1)

Further genes annotated to more specific terms (9):
Tcf15 N4bp2l2 Hspa9 Nfe2l2 Tmsb4x Prickle1 Gsk3b Mir154 Rest

Identifier: GO:2000737
Parent terms: is a negative regulation of cell differentiation; is a regulation of stem cell differentiation
Regulates: negatively regulates stem cell differentiation
Child terms with annotated genes: negative regulation of cardioblast differentiation (1); negative regulation of hematopoietic stem cell differentiation (5); negative regulation of mesenchymal stem cell differentiation (3)
